# cytidylyltransferase activity

Organism: Gallus gallus
Source: Gene Ontology annotations
Aspect: molecular function
Evidence codes: IEA electronic annotation

Catalysis of the transfer of a cytidylyl group to an acceptor.

Genes annotated directly (1):
- ISPD (isoprenoid synthase domain containing): enables, IEA

Further genes annotated to more specific terms (8):
CDS2, PCYT1A, CMAS, PCYT1B, TRNT1, TAMM41, PCYT2, CDS1

Identifier: GO:0070567
Parent terms: is a nucleotidyltransferase activity
Child terms with annotated genes: choline-phosphate cytidylyltransferase activity (2); ethanolamine-phosphate cytidylyltransferase activity (1); phosphatidate cytidylyltransferase activity (3); CCA tRNA nucleotidyltransferase activity (1); N-acylneuraminate cytidylyltransferase activity (1); D-ribitol-5-phosphate cytidylyltransferase activity (1); CCACCA tRNA nucleotidyltransferase activity (1)
